# GO0007168 receptor guanylyl cyclase signaling pathway

Organism: Homo sapiens
Source: miEAA, miRWalk GO mature

microRNAs (5):
- hsa-miR-124-3p
- hsa-miR-193b-3p
- hsa-miR-320a-3p
- hsa-miR-375-3p
- hsa-miR-92a-3p
